# Excitatory neuron, Undefined

Organism: Mus musculus
Source: CellMarker 2.0
Tissue: Undefined
Condition: normal

Marker genes (4):
- Itpka (inositol 1,4,5-trisphosphate 3-kinase A): experiment (PMID 33219054)
- Slc17a7 (solute carrier family 17 (sodium-dependent inorganic phosphate cotransporter), member 7): experiment (PMID 33219054)
- Tbr1 (T-box brain transcription factor 1): experiment (PMID 33219054)
- Tyro3 (TYRO3 protein tyrosine kinase 3): experiment (PMID 33219054)

Cell Ontology: CL:0008030
Papers: Predictive modeling of single-cell DNA methylome data enhances integration with transcriptome data. Genome research 2020 (PMID 33219054)
